# allergic conjunctivitis

Organism: Caenorhabditis elegans
Source: Alliance of Genome Resources disease annotations
Evidence codes: IEA electronic annotation

A chronic conjunctivitis that is an inflammation of the conjunctiva involing red, itchy, and watery eyes a resulting from an exposure to an allergen or an irritant.

Associated genes (4):
- C03H5.4 (Phospholipase A2): marker via orthology, IEA based on PLA2G2A (Hsa)
- cnp-2 (Calcineurin-interacting protein 2): marker via orthology, IEA based on MUC1 (Hsa)
- src-2 (Tyrosine protein-kinase src-2): implicated via orthology, IEA based on Lck (Rno)
- Y46B2A.3 (Fibrinogen C-terminal domain-containing protein): marker via orthology, IEA based on MUC1 (Hsa)

Identifier: DOID:11204
Synonyms: Allergic Conjunctivitides; Atopic Conjunctivitides; Atopic Conjunctivitis
Parent terms: is a chronic conjunctivitis; is a Immediate Hypersensitivity
